Organism: Homo sapiens
Source: DisGeNET, all sources
Class: Disease or Syndrome

Score 0.3 or more (3):
- PIGA (phosphatidylinositol glycan anchor biosynthesis class A)
- CD59 (CD59 molecule (CD59 blood group))
- PIGT (phosphatidylinositol glycan anchor biosynthesis class T)

Score 0.1 to 0.3 (4):
CD34 CD55 FLNA GPI

Score below 0.1, mostly text-mined (125):
FCGR3B, CD14, FCGR3A, TNF, BST1, IFNG, C3, CD48, CR1, GEM, IL10, KIR3DL1, PTPRC, HMGA2, CDR3, CD24, FAS, CEACAM8, CSF2, CSF3, FUT4, CFH, HLA-A, HLA-DRB1, HP,
HPRT1, IL6, PRTN3, SELL, ARFGEF2, KLRK1, NEDD4L, RBM45, KLRC4-KLRK1, RN7SL263P, ACTB, AKT1, SERPINC1, BMPR2, C5, C6, CD1D, CD36, CD38, CD40, CD52, ATF2, CTAA1, DAB1, CFD,
CELSR3, EGR1, EPO, F2, FCGR1A, FES, FLT3LG, FUT1, G6PD, CBLIF, GYPA, GYPB, GYPE, HLA-C, HLA-DQA1, HTC2, IDH1, IFNA1, IFNA13, IGF1, RBPJ, IL1B, IL2, CXCR2, CXCL10,
ITGB2, JAK2, KIR2DS1, KIR3DL2, LNPEP, MME, MPO, NFE2L2, NRAS, PRKN, ATP8B1, SERPINB6, PIGF, PLAU, PLAUR, PLG, PMS1, PRNP, RPL6, RPS6KA3, CCL2, TBCE, TFPI, TFRC, THBD,
THPO, THY1, WT1, CXCR4, UBL4A, NOL3, HACD1, NR1H4, EFS, ECI2, CAP1, SORBS1, ADAMTS13, CD160, BRD4, ERGIC2, CRLS1, POLR3E, MUL1, PGAP1, CTC1, PIGM, CBLL2, CLYBL, CCR2

Disease: Paroxysmal nocturnal hemoglobinuria
UMLS: C0024790
